GO term: lipoprotein metabolic process
Species: Macaca mulatta
Database: Gene Ontology annotations
Description: The chemical reactions and pathways involving any conjugated, water-soluble protein in which the covalently attached nonprotein group consists of a lipid or lipids.
Identifier: GO:0042157
Synonyms: lipoprotein metabolism
Parent terms: is a protein metabolic process
Child terms with annotated genes: lipoprotein biosynthetic process (1); lipoprotein catabolic process (2); lipoprotein modification (1)
Aspect: biological process
Evidence codes: IBA biological aspect of ancestor; IEA electronic annotation

Genes annotated directly (2):
- OLR1 (oxidized low density lipoprotein receptor 1): involved in, IBA
- MTTP (microsomal triglyceride transfer protein): involved in, IBA; IEA

Genes annotated directly: involved in, IEA (14):
A0A1D5QLV4, A0A1D5RA07, A0A5F8AAQ7, APOA1, APOA2, APOA4, APOA5, APOC1, APOC1A, APOE, APOL2, APOL4, APOL6, APOLD1

Further genes annotated to more specific terms (3):
- APOC2 (apolipoprotein C2)
- CTSD (cathepsin D)
- SAMD1 (sterile alpha motif domain containing 1)
